Organism: Homo sapiens
Source: Orphanet rare diseases and associated genes

Associated genes (1):
- NOL3 (nucleolar protein 3): disease-causing germline mutation(s), PMID:22926851

Disease: Familial cortical myoclonus
Familial cortical myoclonus is a rare, genetic movement disorder characterized by autosomal dominant, adult-onset, slowly progressive, multifocal, cortical myoclonus. Patients present somatosensory-evoked, brief, jerky, involuntary movements in the face, arms and legs, associated in most cases with sustained, multiple, sudden falls without loss of consciousness. Seizures or other neurological deficits, aside from mild cerebellar ataxia late in the course of the illness, are absent.
Identifier: ORPHA:319189
Parent terms: is a Primary myoclonus
